# Fatty acid elongation

Organism: Mus musculus
Source: miEAA, KEGG mature

microRNAs (70):
- mmu-miR-1195
- mmu-miR-1199-5p
- mmu-miR-124-3p
- mmu-miR-125b-5p
- mmu-miR-129-5p
- mmu-miR-1306-5p
- mmu-miR-132-3p
- mmu-miR-136-5p
- mmu-miR-139-5p
- mmu-miR-149-5p
- mmu-miR-15a-5p
- mmu-miR-17-5p
- mmu-miR-181a-5p
- mmu-miR-188-5p
- mmu-miR-1896
- mmu-miR-1897-5p
- mmu-miR-1900
- mmu-miR-190a-5p
- mmu-miR-190b-5p
- mmu-miR-1929-5p
- mmu-miR-1954
- mmu-miR-206-3p
- mmu-miR-210-3p
- mmu-miR-212-3p
- mmu-miR-219a-5p
- mmu-miR-28a-5p
- mmu-miR-297a-5p
- mmu-miR-298-5p
- mmu-miR-3078-5p
- mmu-miR-3082-5p
- mmu-miR-3089-5p
- mmu-miR-3102-5p
- mmu-miR-3105-5p
- mmu-miR-324-3p
- mmu-miR-340-5p
- mmu-miR-34b-5p
- mmu-miR-362-5p
- mmu-miR-369-3p
- mmu-miR-374c-5p
- mmu-miR-377-3p
- mmu-miR-3966
- mmu-miR-3968
- mmu-miR-425-5p
- mmu-miR-466d-5p
- mmu-miR-466f
- mmu-miR-466h-3p
- mmu-miR-466h-5p
- mmu-miR-466i-5p
- mmu-miR-466j
- mmu-miR-466k
- mmu-miR-466l-5p
- mmu-miR-466m-5p
- mmu-miR-466n-5p
- mmu-miR-483-5p
- mmu-miR-494-3p
- mmu-miR-5135
- mmu-miR-546
- mmu-miR-665-3p
- mmu-miR-667-3p
- mmu-miR-669m-5p
- mmu-miR-677-5p
- mmu-miR-692
- mmu-miR-694
- mmu-miR-708-5p
- mmu-miR-709
- mmu-miR-743a-3p
- mmu-miR-743b-3p
- mmu-miR-764-5p
- mmu-miR-7b-5p
- mmu-miR-9-5p
